TG(20:3n6/20:2n6/22:2(13Z,16Z))
Homo sapiens, Harmonizome dataset HMDB Metabolites of Enzymes

Link: http://www.hmdb.ca/metabolites/HMDB53859
Set type: metabolite
Association: protein-metabolite associations by manual literature curation
Measurement: association by literature curation

Genes (34):
- APOA1 (apolipoprotein A1)
- APOA4 (apolipoprotein A4)
- APOA5 (apolipoprotein A5)
- APOB (apolipoprotein B)
- APOC3 (apolipoprotein C3)
- APOE (apolipoprotein E)
- CD36 (CD36 molecule (CD36 blood group))
- CEL (carboxyl ester lipase)
- CES1 (carboxylesterase 1)
- CETP (cholesteryl ester transfer protein)
- CPT1A (carnitine palmitoyltransferase 1A)
- CPT1B (carnitine palmitoyltransferase 1B)
- CPT2 (carnitine palmitoyltransferase 2)
- DGAT1 (diacylglycerol O-acyltransferase 1)
- DGAT2 (diacylglycerol O-acyltransferase 2)
- LIPA (lipase A, lysosomal acid type)
- LIPC (lipase C, hepatic type)
- LIPE (lipase E, hormone sensitive type)
- LIPF (lipase F, gastric type)
- LIPG (lipase G, endothelial type)
- LPL (lipoprotein lipase)
- MGLL (monoglyceride lipase)
- MOGAT1 (monoacylglycerol O-acyltransferase 1)
- MOGAT2 (monoacylglycerol O-acyltransferase 2)
- MOGAT3 (monoacylglycerol O-acyltransferase 3)
- MTTP (microsomal triglyceride transfer protein)
- P4HB (prolyl 4-hydroxylase subunit beta)
- PLB1 (phospholipase B1)
- PNLIP (pancreatic lipase)
- PNLIPRP1 (pancreatic lipase related protein 1)
- PNLIPRP2 (pancreatic lipase related protein 2 (gene/pseudogene))
- PNPLA3 (patatin like domain 3, 1-acylglycerol-3-phosphate O-acyltransferase)
- PNPLA4 (patatin like domain 4, phospholipase and triacylglycerol lipase)
- SLC27A1 (solute carrier family 27 member 1)
